Transcription factor: DLX2 (distal-less homeobox 2)
Species: Homo sapiens
Database: ChEA3 tissue library, liver
Content: genes co-expressed with the factor in samples of this tissue

Co-expressed genes (300):
IL11, SFRP1, HMGN2P3, HMGA1P1, TUBB, CBARP, PKM, CTB-14A14.2, HMGN2P31, LMNB2, DLX1, RP11-424C20.2, PSMD2, GS1-184P14.2, LCE2A, FOXF1, UQCRFS1P2, RPL41P2, HMGN2P6, ISL2, HMGA1, TEAD4, SEPTIN9, GPRIN1, UCK2,
FSCN1, RRP1B, MYLKP1, ALYREF, NPTX1, KLF14, NCS1, RP11-82H13.2, RGS20, CHRM4, GALR2, FOXM1, MYLK2, AP000936.1, KLHL26, DPF1, TIMCCP1, HOXA5, TWIST2, LGALS1, E2F7, PHF19, ACTR3P2, UHRF1, XRCC6,
VAX2, LMNA, MICOS10P3, EIF5A, CDK5R2, GJA3, QRFP, YBX1, PFN1, RABL6, CYCSP6, AC007919.18, DHX37, EFTUD2, PIMREG, CCT7, ABL1, PPM1G, PSMC3IP, FLNA, DBIL5P, NACC1, HIC1, ELF4, TPD52L2,
LRP8, CCDC85B, SH3GL1, NUP188, TCOF1, NONO, NUCLEOLIN, USP5, HOXB6, INA, CIZ1, AK5, GAL, QSOX2, CDC6, GATA2, TOR4A, GBX2, STIP1, PCOTH, DMRTA2, FJX1, SNAI1, PRPF6, FOXD1,
SLC16A3, SPHK1, MYBL2, HNRNPM, CAMSAP1, CALU, RAB35, EIF4A3, ANO4, ITGB1, RASD2, SHISAL1, ABCC1, SENP3, PLK1, AC090094.1, HNRNPAB, RTL6, RPL24P7, RP11-404P21.8, GRIN2D, ZBTB2, SPINDOC, SF3A1, TKT,
OXCT1, FTSJ3, LRFN4, CNIH2, IMPDH1, CAVIN4, GFY, RAVER1, COTL1, HMGXB3, TUBB3, CBX2, HOMER3, NOC2L, MAP7D1, APCDD1L, TRIM62, ZMYND19, HCN2, RBM15B, KIF7, FGF2, MYBBP1A, PTBP1, GLI2,
SOX12, RP11-382N13.3, CCDC137, RANP1, KHDRBS1, SMIM45, GEMIN4, RP13-39P12.2, CD44, TSR1, MNX1, MRGBP, RPSA, RP11-174O3.1, STK32C, ZNF503, GTSE1, C10orf55, APOBEC3B, POP1, TULP3, CHAF1A, RPL10AP2, ADRM1, TRIM28,
NOP2, TWNK, ATAD3A, MMP17, DCTN1, GPR3, KPNA2, PSMD3, PRMT1, DBN1, AC079776.4, NCOR2, POLR2A, CDC25B, RPTOR, CCT4, RP11-796G6.1, USP12PX, BRPF1, BIRC5, MAP4, HSP90AB1, LIMK1, CHN1, GPR156,
MGAT5B, GPR75-ASB3, PRR35, PRPF8, NME2, PLIN3, YWHAQ, CEP55, AB019441.29, NRIP3, CAMKK1, HASPIN, CHAF1B, KIF20A, CDCA4, NETO2, LHX5, ZNF890P, FOXK2, AATF, NLE1, REEP2, PTH2, CENPO, MAPRE1,
MYPN, YKT6, XPO6, EIF3B, CCT5, MCM3, PITX1, TRAIP, IPO4, MYO10, ABCF2, CDC20, HOXA3, NELFB, TK1, ARFGAP1, ITPRIP, TLCD3A, GLIS1, VARS1, G6PC3, TAGLN3, CEND1, FIBCD1, ASB6,
FNDC10, VASN, ABCF1, KIF3C, CDR2L, SAPCD2, IRAK1, HOXC9, HOXC5, HSP90AB3P, PTPRS, SAE1, CITED1, SZRD1, CTC-281F24.5, NTF6A, MEF2D, CBX1, RP11-73M18.2, GATAD2A, TRIP13, SACK1G, CAD, SCARA3, NCAPD2,
SYDE1, FOXL1, GINS4, SHCBP1, RAD54L, SF3A3, DHX33, FOXF2, GCN1, FOSL1, NUP93, TPM2, CHCHD3P2, MICB, CDKN2A, FOXL2, SMARCD1, SMARCB1, DRAP1, DNMT1, TMEM250, MARCHF4, LUZP1, KIF4A, RP11-573D15.1
